Organism: Homo sapiens
Source: Probes & Drugs

Targets (15):
- TUBB4B (tubulin beta 4B class IVb): inhibitor; biochemical pActivity 8.52; drug target
- TUBB1 (tubulin beta 1 class VI): inhibitor; biochemical pActivity 8.52; drug target
- TUBB3 (tubulin beta 3 class III): inhibitor; biochemical pActivity 8.52; drug target
- TUBA1A (tubulin alpha 1a): biochemical pActivity 5.66
- TUBA3C (tubulin alpha 3c): inhibitor; biochemical pActivity 8.52; drug target
- TUBB (tubulin beta class I): inhibitor; biochemical pActivity 8.52; drug target
- TUBB8 (tubulin beta 8 class VIII): inhibitor; biochemical pActivity 8.52; drug target
- TUBA4A (tubulin alpha 4a): inhibitor; biochemical pActivity 8.52; drug target
- TUBA1C (tubulin alpha 1c): inhibitor; biochemical pActivity 8.52; drug target
- TUBB6 (tubulin beta 6 class V): inhibitor; biochemical pActivity 8.52; drug target
- TUBA3E (tubulin alpha 3e): inhibitor; biochemical pActivity 8.52; drug target
- TUBA1B (tubulin alpha 1b): inhibitor; biochemical pActivity 8.52; drug target
- TUBB2A (tubulin beta 2A class IIa): inhibitor; biochemical pActivity 8.52; drug target
- TUBB4A (tubulin beta 4A class IVa): inhibitor; biochemical pActivity 8.52; drug target
- TUBB2B (tubulin beta 2B class IIb): inhibitor; biochemical pActivity 8.52; drug target

Compound: Dolastatin 10
